DMRT1 (doublesex and mab-3 related transcription factor 1)
Homo sapiens, ChEA3 tissue library, prostate

Content: genes co-expressed with the factor in samples of this tissue

Co-expressed genes (300):
NXF3, PRND, TKTL1, SSTR3, DEFB123, FATE1, PRM2, PRM1, DEFB119, H2BC1, MAGEB1, TRPC5OS, SYCN, NR5A1, H2AC1, DPEP1, TBX22, GATA4, CST9L, DHH, SERPINA5, CLEC12B, PHF24, OOSP2, EPPIN-WFDC6,
DCAF8L2, RTL9, BOD1L2, TMEM229A, TKTL2, HDGFL1, DDX4, TUBA3C, MMD2, AKAP4, APOA1, SNX33P1, HSD17B3, KIAA1210, SMCP, FAM236A, SUSD3, SPATA8, DCAF12L1, VSIG1, HSF5, ACE2, ILDR2, ACTL7B, H3-4,
GATA5, WFDC6, H2BC2P, RNF17, IRGC, WT1, ZNRF4, REEP1, SUPT20HL2, ACTL9, INHA, H4C6, TNP1, TCEAL6, LLNLF-136C3.1, C16orf82, LAMC3, MBNL3, SOX3, SOHLH1, H1-6, CETN1, ACTRT2, RNASE1, MRO,
PASD1, PLXNC1, UTF1, DCAF4L2, CT47A1, MYO7A, SLC52A3, CHST3, C18orf63, STAR, KEL, GLUD2, CDH23, LUZP4, ANKRD7, NDRG4, CCDC42, CAND2, MAGEB16, PRPS2, ISYNA1, MAGEB3, ANHX, PTGDS, TCEAL5,
WIPF3, ERBB4, CILP, GPRC5B, CHODL, ANKRD63, DPEP3, KCNH2, PHF7, SPOCK2, FBLN2, GPC5, TMX4, CT47A6, ACTL7A, DCAF12L2, CHPF, ZNF536, GSTA2, PIWIL2, NPTX2, TRIM71, CLDN11, MAGEB4, DCAF4L1,
ZNF444P1, REG3G, GSC2, RP5-862P8.2, ZPBP, FAM133A, FBXO21, KCNK13, DAZL, FRMPD1, JCAD, ADAD1, CYP11A1, HCN4, CPNE5, WNK3, CSDC2, LELP1, AARD, TAF7L, PLCD1, ZNF711, CFAP46, ZNF516, AFF2,
NUDT10, CITED1, SERPINF1, AQP5, FBXO47, PLK5, DUSP15, NR6A1, PLAAT5, SLC30A3, RBMXL2, SPO11, LYZL1, GATM, SORT1, LYZL6, PIWIL1, GDF10, CD300LG, PSAPL1, CMTM2, NOVA2, IGSF11, MCF2, DLK1,
GPR37, MROH8, GAS7, GSTA1, MAGEB2, PGK2, AMH, C19orf84, MMP15, MED15P4, SLC7A4, CELSR2, CYP26B1, H2AC2P, PAK6, CLU, ARHGAP20, DISP1, SEMA6C, KLHL4, TCP11, CT47B1, ZBTB7C, PPP1R2C, KIF2B,
RP11-143H17.1, KLHL15, MEX3B, CTSV, ESPN, SPMIP9, SCN9A, TRPS1, F10, ACRBP, ZNF541, TGIF2LY, ENTHD1, HS6ST1, SLAIN1, MARK2P17, RP11-1212A22.1, VWF, ALG1L15P, CHRNA4, LL0XNC01-16G2.1, KIF26A, ACSBG2, ZNF280B, CXorf51B,
CCDC70, EPHB1, LRRC24, RASSF2, SLC27A6, ABCB10P3, PRR23A, RIMS4, ADORA1, SLC4A5, SLC44A2, TMEM130, NAP1L3, AL050303.12, SYNE2, MPC1L, PTCH1, PHYHIP, SPACA1, GALNT18, TPST2, KCNIP3, REEP6, TGM4, PRKACG,
SPATA19, PLPP7, LAMA2, SLC45A4, ENG, NYAP1, RP13-580B18.1, SEPTIN6, TDRD9, C1orf141, C1QTNF4, IGLON5, ANKRD30BL, PWWP3B, AP2A1, NUDT11, PRR35, ANKS1A, NANOS2, TOPAZ1, CENPVL3, TYRO3, C8orf88, SPATA22, STK31,
PLP1, TNFSF4, CCER1, TSPY17P, CNNM1, CST3, MARCHF8, POM121L12, AC126365.1, F8, WNT6, GRID1, UBQLN3, CTC-559E9.9, SOX30, RGL1, NMNAT2, NUTM1, CLK2P1, LPIN2, MAMLD1, PROK1, PGLYRP2, PIP5K1B, ST6GAL2
